Disease: HMN (Hereditary Motor Neuropathy) Proximal Type I
Species: Homo sapiens
Database: DisGeNET, curated associations
UMLS: C0043116
Class: Disease or Syndrome

Associated genes (4):
- SMN1 (survival of motor neuron 1, telomeric): score 1.00; CTD, GENOMICS_ENGLAND, UNIPROT; 11 papers
- SMN2 (survival of motor neuron 2, centromeric): score 0.70; CTD; 0 papers
- NAIP (NLR family apoptosis inhibitory protein): score 0.33; ORPHANET; 1 papers
- DYNC1H1 (dynein cytoplasmic 1 heavy chain 1): score 0.30; CTD; 0 papers
